GO term: protein kinase C deactivation
Species: Rattus norvegicus
Database: Gene Ontology annotations
Description: Any process resulting in the inhibition or termination of the activity of protein kinase C.
Identifier: GO:0042313
Synonyms: PKC deactivation
Parent terms: is a regulation of G protein-coupled receptor signaling pathway
Aspect: biological process
Evidence codes: ISO sequence orthology

Genes annotated directly (1):
- Ulk4 (unc-51 like kinase 4): acts upstream of or within, ISO
